Set: TG(18:3(9Z,12Z,15Z)/22:6(4Z,7Z,10Z,13Z,16Z,19Z)/20:5(5Z,8Z,11Z,14Z,17Z))
Species: Homo sapiens
Database: Harmonizome dataset HMDB Metabolites of Enzymes
Link: http://www.hmdb.ca/metabolites/HMDB55347
Set type: metabolite
Association: protein-metabolite associations by manual literature curation
Measurement: association by literature curation

Genes (34):
APOA1, APOA4, APOA5, APOB, APOC3, APOE, CD36, CEL, CES1, CETP, CPT1A, CPT1B, CPT2, DGAT1, DGAT2, LIPA, LIPC, LIPE, LIPF, LIPG, LPL, MGLL, MOGAT1, MOGAT2, MOGAT3,
MTTP, P4HB, PLB1, PNLIP, PNLIPRP1, PNLIPRP2, PNPLA3, PNPLA4, SLC27A1
